CRIM1 (Homo sapiens): relations recorded in curated interaction databases

CRIM1 interacts with ATXN7 (IntAct/BioGRID) [PMID 21078624]; CACNA1A (IntAct/BioGRID) [PMID 21078624]; CDC42 (BioGRID) [PMID 31871319]; CUL3 (BioGRID) [PMID 35563538]; DYRK1A (IntAct) [PMID 35914814]; HNRNPH1 (BioGRID) [PMID 26760575]; MTDH (BioGRID) [PMID 22199357]; RAC3 (BioGRID) [PMID 31871319]; RHOA (BioGRID) [PMID 31871319]; RHOB (BioGRID) [PMID 31871319]; RHOC (BioGRID) [PMID 31871319]; RHOG (BioGRID) [PMID 31871319]; RHOQ (BioGRID) [PMID 31871319]; ST14 (BioGRID) [PMID 33961781]; TGOLN2 (BioGRID) [PMID 35696571]; TRIM25 (BioGRID) [PMID 29117863]; TRIM37 (BioGRID) [PMID 32908313]; VIRMA (BioGRID) [PMID 29507755].